signal recognition particle binding
Homo sapiens, Harmonizome dataset GO Molecular Function Annotations 2023

Interacting selectively and non-covalently with the signal recognition particle. (Gene Ontology, GO_0005047)

Link: http://amigo.geneontology.org/amigo/term/GO:0005047
Set type: molecular function
Association: gene-molecular function associations from curated gene annotations
Measurement: association by literature curation

Genes (7):
- DERL3 (derlin 3)
- SRPRA (SRP receptor subunit alpha)
- DERL1 (derlin 1)
- SRP72 (signal recognition particle 72)
- SRP68 (signal recognition particle 68)
- DERL2 (derlin 2)
- SRP9 (signal recognition particle 9)
